# galactoside binding

Organism: Caenorhabditis elegans
Source: Gene Ontology annotations
Aspect: molecular function
Evidence codes: IBA biological aspect of ancestor; IDA direct assay

Binding to a glycoside in which the sugar group is galactose.

Genes annotated directly (2):
- lec-1 (32 kDa beta-galactoside-binding lectin;Galectin): enables, IDA PMID:11009029; IBA
- lec-4 (Galectin): enables, IDA PMID:11009029; IBA

Genes annotated directly: enables, IBA (20):
lec-9, F46A8.5, F46A8.3, lec-5, F49F1.9, C27C7.5, M6.11, F46A8.8, F49F1.11, lec-3, lec-6, F46A8.4, lec-10, F47G9.6, lec-2, F49F1.10, lec-12, F49F1.18, lec-7, lec-8

Identifier: GO:0016936
Parent terms: is a carbohydrate derivative binding
